Gene set: PMC8141032-NIHMS1694738-supplement-Supplementary Table 1.xls-MYC BAF155 BRG1-Unnamed 14 MYC
Species: Homo sapiens
Database: Enrichr library Rummagene transcription factors
Study: PMC8141032
Set type: gene sets mined from supplementary tables of open-access papers
Resource: https://rummagene.com/

Genes (564):
AATF, ABCC4, ABCF3, ACTR3B, ADCK1, ADK, ADNP, ADSL, AHCY, AK6, ALOX5AP, ANAPC10, ANAPC7, ANP32A, ANP32B, ANP32CP, AP1S3, APEX1, APRT, ARHGAP45, ARHGDIA, ARHGEF10, ARMC10, ARSG, ASAP1,
ATF4, ATIC, ATR, ATXN7L3, BCL7C, BICD1, BMP4, BOLA2, BOLA2B, BRD2, BRD9, C1QBP, CAND1, CBX3, CBX5, CCDC124, CCDC40, CCDC47, CCDC6, CCDC85B, CCDC88C, CCND1, CCND2, CCT7, CD63,
CDC42EP1, CDIP1, CDK4, CENPF, CFAP418, CHTF8, CIB1, CIRBP, CLCN7, CLN6, CLUH, CNBP, CNST, COMTD1, COPS7A, COX18, CSTF3, CTBP2, CUTA, DAZAP1, DBF4, DCAF4, DCAF4L1, DCAF4L2, DCK,
DDX1, DDX54, DDX55, DERPC, DFFA, DHCR7, DHDDS, DHX33, DIAPH1, DMAC2L, DNAAF2, DNAAF5, DNAJC11, DNAJC2, DNAJC30, DNAJC9, DNLZ, DNPH1, DPAGT1, DTD2, DUS2, DUS3L, DUSP2, DYM, DYRK3,
E2F3, E2F5, ECHDC1, EEF1A1, EEF1A1P5, EEF1AKMT4, EEF1B2, EIF2B5, EIF3D, EIF3E, EIF4A1, EIF4B, EIF4E, EIF4G1, EIF4H, EIF5A, EIF5AL1, ELAVL3, EPM2A, EPOP, ERP29, ESRRA, EXOSC4, FADS2, FAM174C,
FARSA, FASN, FASTKD4, FBXW8, FOSL2, FOXK1, FOXK2, FOXO3, FPGS, FUS, FXN, G6PC3, GALNT7, GAPDH, GART, GATC, GCN1, GDI2, GEMIN7, GET4, GFM1, GGACT, GLUD1, GLUD2, GNL3,
GOLIM4, GPATCH4, GPHN, GPN3, GPSM3, GRWD1, GTF3C2, GTF3C4, GTPBP3, GUF1, GZF1, HAGHL, HBQ1, HDAC2, HDHD5, HEMK2, HHIPL2, HMBS, HMGA1, HMGB1, HMGN2, HNRNPDL, HNRNPF, HNRNPH3, HNRNPL,
HNRNPR, HNRNPU, HS3ST6, HSP90AB1, HSP90AB3P, HSPA9, HSPD1, HYAL2, IARS1, ICE2, IFRD2, IGF1R, IGF2BP1, IGF2BP3, ILF3, IMMP2L, IMMT, IMP3, IMPACT, ING5, INO80, IPO7, IRF2BP2, IRS1, ISOC2,
JMJD6, KDM3A, KDM6B, KEAP1, KIAA0586, KLF16, KLHL21, KMT2D, KPNB1, KREMEN2, L3HYPDH, LAMP1, LARP1, LDHA, LDHB, LDLR, LFNG, LIN28A, LRATD2, LRRC8B, LTV1, LZTR1, MACROD1, MAGOHB, MAP2K3,
MAPKAPK5, MAT2A, MBD3, MCIDAS, ME2, MEPCE, METAP1, METAP1D, METTL8, MFSD11, MGA, MGME1, MIEF1, MIMS1, MLLT1, MNT, MRM3, MRPL17, MRPL20, MRPL3, MRPL32, MRPL42, MRPL43, MRTO4, MSL2,
MTERF1, MTERF3, MTG1, MTHFD1L, MTHFD2, MTHFS, MTPAP, MXD1, NAA15, NAA25, NACA, NADK, NADK2, NAGLU, NAT10, NCBP2AS2, NCOA5, NDC1, NDUFA7, NDUFAF4, NEFH, NKAIN1, NLE1, NLN, NME1-NME2,
NME2, NME2P1, NOC3L, NOL10, NOL7, NOL8, NOLC1, NOM1, NOP14, NOP16, NOP56, NOP58, NR1D2, NR6A1, NRAS, NRF1, NT5DC3, NUCLEOLIN, NUMBL, NUP35, NUP62, NUS1, NUTF2, ODC1, OLA1,
P3H4, PA2G4, PABPC1, PABPC3, PAFAH1B2, PAK1IP1, PALD1, PARP3, PCBP1, PCOLCE2, PDE4A, PDHB, PDP2, PDPR, PDXK, PEMT, PES1, PEX10, PFN1, PHB1, PHB2, PIGW, PLD6, PLK3, PNKP,
PNO1, POLR1D, POLR3D, POLR3E, POU2F1, PPIA, PPP2R2A, PPRC1, PRDX4, PRELID3A, PRKRA, PRMT1, PRMT3, PRORP, PRR3, PRRC2A, PRSS48, PSD4, PSMB3, PSMC4, PSMD9, PSME3, PTBP1, PTDSS2, PTGES2,
PTMA, PTPRS, PTRH2, PUM3, PUS7, PWP1, PYCR1, RAB35, RACK1, RAD23A, RANBP1, RANBP2, RANGAP1, RASA3, RBM19, RBM39, RBM4, RCOR2, REPIN1, REXO4, RIDA, RIOK1, RMI1, RNASEH2B, RNF145,
RNPS1, RPA1, RPIA, RPL10A, RPL12, RPL13, RPL14, RPL15, RPL18, RPL18A, RPL22, RPL23, RPL23A, RPL24, RPL32, RPL36, RPL36A, RPL5, RPL7A, RPL8, RPLP1, RPLP2, RPP40, RPS11, RPS12,
RPS14, RPS15A, RPS16, RPS19, RPS2, RPS23, RPS24, RPS29, RPS3, RPS6, RPS8, RPSA, RPSA2, RRM2, RRP1, RRP1B, RRS1, RUVBL1, RWDD1, SCAP, SCD, SEC14L1, SEC31A, SECISBP2, SEH1L,
SEPTIN2, SERBP1, SERP1, SETD6, SFSWAP, SIGMAR1, SIRT1, SLC16A1, SLC20A1, SLC25A10, SLC25A13, SLC25A33, SLC29A1, SLC33A2, SLC35B2, SLC35F2, SLC38A1, SLC39A14, SLC3A2, SLC49A4, SLC4A2, SLC6A9, SLC7A1, SLC7A5, SLX1A,
SLX1B, SMAD2, SMC3, SMIM20, SMTN, SMYD2, SMYD5, SNAI1, SNRNP200, SNRPD1, SNRPE, SOS1, SOX12, SPNS1, SQSTM1, SRD5A1, SRM, SRSF7, SSBP4, STK25, STMP1, SUGT1, SUPV3L1, SURF6, SYNCRIP,
TAF4B, TAF6L, TARBP2, TASOR2, TBL1XR1, TCERG1, TCF3, TET3, TEX10, TFAP4, TFRC, THADA, TIMM13, TIMM44, TLCD1, TMA16, TMEM147, TMEM14B, TMEM14C, TMEM14DP, TMEM14EP, TMEM9B, TNRC18, TOMM34, TRA2B,
TRAP1, TRIP6, TRMO, TRMT5, TSC22D1, TSPAN4, TSR1, TUBB, TXLNA, TYSND1, UBA52, UBAP2, UBAP2L, UBE2D2, UBE2G2, UBE2Q1, UBE2Q2, UBE2S, UBFD1, UBQLN4, UCK2, UCKL1, UCP2, UIMC1, ULK3,
URB2, USO1, USP14, USP32, USP36, USP6, VARS1, VDAC2, VMA22, VPS52, VWCE, WDR36, WDR43, WDR74, XPOT, XRN2, YARS1, YDJC, YTHDF1, YWHAE, YWHAZ, ZBTB1, ZBTB35, ZBTB37, ZBTB7B,
ZC3H15, ZFP36L2, ZHX3, ZNF239, ZNF263, ZNF276, ZNF3, ZNF598, ZNF607, ZNF628, ZNF706, ZNFX1, ZSWIM7, ZZZ3
